Gene set: PMC6539837 F1
Species: Homo sapiens
Database: Enrichr library PFOCR Pathways 2023
Study: PMC6539837
Set type: genes read from a pathway figure of a published paper
Resource: https://pfocr.wikipathways.org/

Genes (11):
- GPX1 (glutathione peroxidase 1)
- SOD2 (superoxide dismutase 2)
- MPC2 (mitochondrial pyruvate carrier 2)
- SOD1 (superoxide dismutase 1)
- GAPDH-PS15
- PDK4 (pyruvate dehydrogenase kinase 4)
- PDK2 (pyruvate dehydrogenase kinase 2)
- CAT (catalase)
- MTCH2 (mitochondrial carrier 2)
- MEIS1 (Meis homeobox 1)
- GAPDH (glyceraldehyde-3-phosphate dehydrogenase)
